# Inspiratory stridor

Organism: Homo sapiens
Source: Human Phenotype Ontology gene annotations

Inspiratory stridor is a high pitched sound upon inspiration that is generally related to laryngeal abnormalities.

Genes with this phenotype in their diseases (7):
- MIR140 (microRNA 140): spondyloepiphyseal dysplasia, nishimura type (OMIM:618618, 2/3)
- SCO2 (synthesis of cytochrome C oxidase 2): cardioencephalomyopathy, fatal infantile, due to cytochrome c oxidase deficiency 1 (OMIM:604377, 7/9)
- D2HGDH (D-2-hydroxyglutarate dehydrogenase): D-2-hydroxyglutaric aciduria 1 (OMIM:600721)
- IGHMBP2 (immunoglobulin mu DNA binding protein 2): autosomal recessive distal spinal muscular atrophy 1 (OMIM:604320)
- LAMA3 (laminin subunit alpha 3): Laryngo-onycho-cutaneous syndrome (ORPHA:2407, frequent)
- SERPING1 (serpin family G member 1): Hereditary angioedema type 1 (ORPHA:100050, occasional)
- SCN4A (sodium voltage-gated channel alpha subunit 4): paramyotonia congenita of Von Eulenburg (OMIM:168300)

Further genes annotated to more specific terms (10):
AGTPBP1, EXOSC3, EXOSC8, EXOSC9, KIF22, NFASC, PLP1, SLC25A46, SLC52A3, VRK1

Identifier: HP:0005348
Parent terms: is a Stridor
Child terms with annotated genes: Neonatal inspiratory stridor (2); Congenital laryngeal stridor (8); Progressive inspiratory stridor (1)
